Metabolism: nicotinate and nicotinamide metabolism
Caenorhabditis elegans, WormCat

Genes (6):
nmat-2, parg-1, parp-1, parp-2, pnc-1, pnc-2
